# Golgi apparatus N-glycan mannose trimming

Organism: Drosophila melanogaster
Source: Gene Ontology annotations
Aspect: biological process
Evidence codes: IDA direct assay; IMP mutant phenotype

The trimming, in the Golgi apparatus, of the protein newly attached high-mannose-type N-glycans by mannosidases to produce paucimannose-type N-glycans.

Genes annotated directly (5):
- Mgat1 (Mannosyl (alpha-1,3-)-glycoprotein beta-1,2-N-acetylglucosaminyltransferase): involved in, IDA PMID:16522637
- alpha-Man-IIb (alpha-Mannosidase class II b): involved in, IMP PMID:24785692
- alpha-Man-IIa (alpha-Mannosidase class II a): involved in, IMP PMID:24785692
- alpha-Man-Ia (alpha-Mannosidase class I a): involved in, IMP PMID:9654102
- fdl (fused lobes): involved in, IMP PMID:24785692

Identifier: GO:1904381
Synonyms: Golgi apparatus mannose trimming; mannose trimming in Golgi apparatus; protein alpha-1,2-demannosylation in Golgi apparatus; protein alpha-1,2-demannosylation in Golgi complex
Parent terms: is a N-glycan processing
